Disease: neurodevelopmental disorder with language impairment and behavioral abnormalities
Species: Homo sapiens
Database: GenCC gene-disease validity submissions
Identifier: MONDO:0030060

Genes (1):
- GRIA2 (glutamate ionotropic receptor AMPA type subunit 2): definitive (autosomal dominant, Ambry Genetics); definitive (autosomal dominant, ClinGen) PMID:8938126 PMID:20439731; strong (autosomal dominant, Illumina) PMID:8938126 PMID:20439731; strong (autosomal dominant, Labcorp Genetics (formerly Invitae)) PMID:22669415 PMID:27824329; 2 more
